Gene list: GOBP_PHOTORECEPTOR_CELL_DEVELOPMENT
Species: Mus musculus
Database: MSigDB 2026.2.Mm, GO biological process
Description: photoreceptor cell development
Exact source: GO:0042461

Members (69):
- Ahi1 (Abelson helper integration site 1)
- Alms1 (ALMS1, centrosome and basal body associated)
- Arl3 (ADP-ribosylation factor-like 3)
- Bbs1 (Bardet-Biedl syndrome 1)
- Bbs4 (Bardet-Biedl syndrome 4)
- Bhlhe23 (basic helix-loop-helix family, member e23)
- Cabp4 (calcium binding protein 4)
- Ccdc66 (coiled-coil domain containing 66)
- Cdhr1 (cadherin-related family member 1)
- Cep290 (centrosomal protein 290)
- Cfap418 (cilia and flagella associated protein 418)
- Cfh (complement component factor h)
- Cnga3 (cyclic nucleotide gated channel alpha 3)
- Cngb1 (cyclic nucleotide gated channel beta 1)
- Crb1 (crumbs family member 1, photoreceptor morphogenesis associated)
- Crb2 (crumbs family member 2)
- Dio3 (deiodinase, iodothyronine type III)
- Dzank1 (double zinc ribbon and ankyrin repeat domains 1)
- Fam151b (family with sequence similarity 151, member B)
- Fscn2 (fascin actin-bundling protein 2)
- Gnat1 (G protein subunit alpha transducin 1)
- Gnat2 (G protein subunit alpha transducin 2)
- Gngt1 (guanine nucleotide binding protein (G protein), gamma transducing activity polypeptide 1)
- Grk1 (G protein-coupled receptor kinase 1)
- Hcn1 (hyperpolarization activated cyclic nucleotide gated potassium channel 1)
- Ift140 (intraflagellar transport 140)
- Ift20 (intraflagellar transport 20)
- Ift56 (intraflagellar transport 56)
- Mfrp (membrane frizzled-related protein)
- Mfsd2a (MFSD2 lysolipid transporter A, lysophospholipid)
- Mir124a-1 (microRNA 124a-1)
- Mir124a-2 (microRNA 124a-2)
- Mir182 (microRNA 182)
- Mir183 (microRNA 183)
- Mir96 (microRNA 96)
- Naglu (alpha-N-acetylglucosaminidase (Sanfilippo disease IIIB))
- Nphp1 (nephronophthisis 1 (juvenile) homolog (human))
- Nphp4 (nephronophthisis 4 (juvenile) homolog (human))
- Nr2e3 (nuclear receptor subfamily 2, group E, member 3)
- Nrl (neural retina leucine zipper gene)
- Ntrk2 (neurotrophic tyrosine kinase, receptor, type 2)
- Olfm3 (olfactomedin 3)
- Pax6 (paired box 6)
- Pcare (photoreceptor cilium actin regulator)
- Pde6c (phosphodiesterase 6C, cGMP specific, cone, alpha prime)
- Pdgfb (platelet derived growth factor subunit B)
- Prcd (photoreceptor disc component)
- Prdm1 (PR domain containing 1, with ZNF domain)
- Prkci (protein kinase C, iota)
- Prph2 (peripherin 2)
- Rab37 (RAB37, member RAS oncogene family)
- Rabl2 (RAB, member RAS oncogene family-like 2)
- Rdh13 (retinol dehydrogenase 13 (all-trans and 9-cis))
- Rom1 (rod outer segment membrane protein 1)
- Rorb (RAR-related orphan receptor beta)
- Rp1 (retinitis pigmentosa 1 (human))
- Rp1l1 (retinitis pigmentosa 1 homolog like 1)
- Rpgr (retinitis pigmentosa GTPase regulator)
- Rpgrip1 (retinitis pigmentosa GTPase regulator interacting protein 1)
- Samd11 (sterile alpha motif domain containing 11)
- Samd7 (sterile alpha motif domain containing 7)
- Th (tyrosine hydroxylase)
- Thy1 (thymus cell antigen 1, theta)
- Tmem216 (transmembrane protein 216)
- Tmem67 (transmembrane protein 67)
- Trpm1 (transient receptor potential cation channel, subfamily M, member 1)
- Tug1 (taurine upregulated gene 1)
- Tulp1 (TUB like protein 1)
- Vegfa (vascular endothelial growth factor A)
